Gene set: abnormality of calcium homeostasis
Species: Homo sapiens
Database: Harmonizome dataset HPO Gene-Disease Associations
Description: An abnormality of calcium ion homeostasis. (Human Phenotype Ontology, HP_0004363)
Link: http://compbio.charite.de/hpoweb/showterm?id=HP:0004363
Set type: phenotype
Association: gene-phenotype associations by mapping disease genes to disease phenotypes
Measurement: association by data aggregation

Genes (92):
ALPL AP2S1 ARVCF ATP7B BAZ1B CAMKMT CASR CAV1 CCBE1 CDC73 CDKN1A CDKN1B CDKN1C CDKN2B CDKN2C CFTR CHD7 CLCN5 CLCN7 CLCNKB CLDN16 CLDN19 CLIP2 COL10A1 COMT
CYP24A1 CYP27B1 ELN FAM111A FAT4 GATA3 GCM2 GNA11 GNAS GNAS-AS1 GP1BB GTF2I GTF2IRD1 HIRA IFT122 KCNJ1 KCNJ10 KCNJ5 KIF1B LIMK1 MEN1 MT-CO1 MT-CO2 MT-CO3 MT-ND1
MT-ND4 MT-ND5 MT-ND6 MT-TF MT-TH MT-TL1 MT-TQ MT-TS1 MT-TS2 MT-TW NOTCH3 OCRL PDGFRB PIGT PPM1B PREPL PTH PTH1R RET RFC2 RMRP SDHB SDHD SEMA3E SLC12A1
SLC12A3 SLC34A1 SLC34A3 SLC3A1 SLC4A1 SNX10 STX16 TBCE TBL2 TBX1 TCIRG1 TNFSF11 TRPM6 UBR1 UFD1 VDR VHL
